microRNA set: FHOD1
Species: Homo sapiens
Database: miEAA, miRTarBase mature

microRNAs (10):
hsa-miR-149-5p, hsa-miR-329-3p, hsa-miR-362-3p, hsa-miR-3941, hsa-miR-423-5p, hsa-miR-4717-3p, hsa-miR-4789-3p, hsa-miR-603, hsa-miR-8485, hsa-miR-92a-3p
